platelet dense granule membrane
Macaca mulatta, Gene Ontology annotations

The lipid bilayer surrounding the platelet dense granule.

Identifier: GO:0031088
Parent terms: is a secretory granule membrane; part of platelet dense granule
Aspect: cellular component
Evidence codes: IEA electronic annotation

Genes annotated directly (3):
- ITPR1 (inositol 1,4,5-trisphosphate receptor type 1): located in, IEA
- ABCC4 (ATP binding cassette subfamily C member 4): located in, IEA
- LAMP2 (lysosomal associated membrane protein 2): located in, IEA
